response to heat
Saccharomyces cerevisiae S288C, Gene Ontology annotations

Any process that results in a change in state or activity of a cell or an organism (in terms of movement, secretion, enzyme production, gene expression, etc.) as a result of a heat stimulus, a temperature stimulus above the optimal temperature for that organism.

Identifier: GO:0009408
Parent terms: is a response to stress; is a response to temperature stimulus
Child terms with annotated genes: heat acclimation (2); cellular response to heat (62)
Aspect: biological process
Evidence codes: IBA biological aspect of ancestor; IDA direct assay; IEA electronic annotation; IGI genetic interaction; IMP mutant phenotype; NAS non-traceable author statement; TAS traceable author statement

Genes annotated directly (22):
- DCS2 (5'-(N(7)-methyl 5'-triphosphoguanosine)-(mRNA) diphosphatase): involved in, IDA PMID:15240832; IEA
- WHI2 (Whi2p): involved in, IMP PMID:12090248
- WSC2 (Wsc2p): involved in, IMP PMID:10348843
- MDJ1 (Mdj1p): involved in, IMP PMID:8603724; IEA
- LSP1 (lipid-binding protein LSP1): involved in, IMP PMID:15016821
- ISW1 (chromatin-remodeling ATPase ISW1): involved in, NAS PMID:23055944
- IOC4 (Ioc4p): involved in, NAS PMID:23055944
- WSC3 (Wsc3p): involved in, IMP PMID:10348843
- PIM1 (ATP-dependent Lon protease PIM1): involved in, TAS PMID:9620272
- LCB5 (sphinganine kinase LCB5): involved in, IDA PMID:11967828
- SLG1 (Slg1p): involved in, IMP PMID:10348843; IMP PMID:10508863
- YAP1 (DNA-binding transcription factor YAP1): involved in, IMP PMID:10809786
- GET3 (guanine nucleotide exchange factor GET3): involved in, IMP PMID:12680698
- WSC4 (Wsc4p): involved in, IGI with SLG1 PMID:11589572
- YDJ1 (type I HSP40 co-chaperone YDJ1): involved in, IEA
- GAC1 (protein phosphatase regulator GAC1): involved in, IMP PMID:10207049
- IOC2 (Ioc2p): involved in, NAS PMID:23055944
- HSF1 (stress-responsive transcription factor HSF1): involved in, IMP PMID:2017170; IMP PMID:3044612; IMP PMID:8985158
- DCS1 (5'-(N(7)-methyl 5'-triphosphoguanosine)-(mRNA) diphosphatase): involved in, IDA PMID:15240832; IEA
- GLC7 (type 1 serine/threonine-protein phosphatase catalytic subunit GLC7): involved in, IMP PMID:10207049
- SGT2 (Sgt2p): involved in, IMP PMID:12482202
- HSP42 (heat shock protein HSP42): involved in, IBA

Complexes and other annotated entities (1):
- ISW1b chromatin remodeling complex: involved in, NAS PMID:23055944

Further genes annotated to more specific terms (59):
- HSP26 (chaperone protein HSP26)
- DDR2 (Ddr2p)
- XBP1 (Xbp1p)
- VHS2 (Vhs2p)
- SAP30 (Sap30p)
- AIM25 (Aim25p)
- YPT6 (Rab family GTPase YPT6)
- UME1 (Ume1p)
- PGD1 (Pgd1p)
- BUR6 (negative cofactor 2 transcription regulator complex subunit BUR6)
- NUP188 (Nup188p)
- NUP42 (FG-nucleoporin NUP42)
- NUP84 (Nup84p)
- PSR1 (phosphatase)
- SIN4 (Sin4p)
- HUL5 (ubiquitin-ubiquitin ligase HUL5)
- NMA111 (Nma111p)
- SDS3 (Sds3p)
- MED4 (Med4p)
- GAL11 (Gal11p)
- PSR2 (putative phosphatase)
- RPD3 (histone deacetylase RPD3)
- RLM1 (Rlm1p)
- HSP104 (chaperone ATPase HSP104)
- TTI2 (Tti2p)
- RSP5 (NEDD4 family E3 ubiquitin-protein ligase)
- IGO2 (phosphatase regulator)
- HSP12 (lipid-binding protein HSP12)
- ARL1 (Arf family GTPase ARL1)
- HSC82 (Hsp90 family chaperone HSC82)
- NUP100 (FG-nucleoporin NUP100)
- HSP82 (Hsp90 family chaperone HSP82)
- DEP1 (Rpd3L histone deacetylase complex subunit DEP1)
- SIS1 (type II HSP40 co-chaperone SIS1)
- TSA1 (thioredoxin peroxidase TSA1)
- SSA1 (Hsp70 family ATPase SSA1)
- MSN4 (stress-responsive transcriptional activator MSN4)
- SRB5 (Srb5p)
- NUP60 (FG-nucleoporin NUP60)
- SWI4 (SBF complex DNA-binding subunit SWI4)
- SWI6 (transcriptional regulator SWI6)
- NUP120 (Nup120p)
- SIN3 (transcriptional regulator SIN3)
- PHO23 (Pho23p)
- HSP78 (chaperone ATPase HSP78)
- TPS1 (alpha,alpha-trehalose-phosphate synthase (UDP-forming) TPS1)
- UBC4 (E2 ubiquitin-conjugating protein UBC4)
- NCB2 (negative cofactor 2 transcription regulator complex subunit NCB2)
- MSN2 (stress-responsive transcriptional activator MSN2)
- ASM4 (FG-nucleoporin ASM4)
- RIM15 (protein kinase RIM15)
- NUP2 (nucleoporin NUP2)
- SRB4 (Srb4p)
- NUP133 (Nup133p)
- TSA2 (thioredoxin peroxidase TSA2)
- APJ1 (Apj1p)
- MSN1 (Msn1p)
- TOR1 (phosphatidylinositol kinase-related protein kinase TOR1)
- SSN8 (cyclin-dependent protein serine/threonine kinase regulator SSN8)
